# response to dehydroepiandrosterone (GO:1903494)

Organism: Mus musculus
Source: miEAA, GO Annotations indirect mature

microRNAs (26):
- mmu-miR-134-5p
- mmu-miR-882
- mmu-miR-696
- mmu-miR-380-3p
- mmu-miR-363-5p
- mmu-miR-466o-3p
- mmu-miR-3064-5p
- mmu-miR-150-5p
- mmu-miR-129-2-3p
- mmu-miR-185-5p
- mmu-miR-3089-5p
- mmu-miR-7b-5p
- mmu-miR-466f-3p
- mmu-miR-129-1-3p
- mmu-miR-7a-5p
- mmu-miR-466m-3p
- mmu-miR-9-5p
- mmu-miR-10a-3p
- mmu-miR-3087-3p
- mmu-miR-1199-5p
- mmu-miR-181a-5p
- mmu-miR-340-5p
- mmu-miR-1195
- mmu-miR-27a-5p
- mmu-miR-3473a
- mmu-miR-3085-3p
